Organism: Mus musculus
Source: miEAA, miRTarBase mature

microRNAs (2):
- mmu-miR-155-3p
- mmu-miR-155-5p

microRNA set: Socs1
